Organism: Mus musculus
Source: Enrichr library Allen Brain Atlas
Set type: genes expressed above or below the brain average in a brain structure
Resource: http://www.brain-map.org/

Up-regulated or higher (301):
Abcc2, Abhd10, Abtb2, Adam19, Adam30, Adamtsl1, Agpat3, Agr2, Agr3, Aicda, Aif1, Alx1, Angptl1, Ankrd35, Apcs, Apoa5, Asb1, Asb2, Atp1b4, Atp2c2, Avl9, Awat1, Axin1, Baz2b, Bdkrb2,
Birc3, Bnipl, Bpifa3, Btd, C10ORF2, C16ORF62, C16ORF78, C1ORF74, C1qtnf3, C6ORF15, C8ORF74, Casp8ap2, Cast, Catsper2, Ccdc34, Ccdc61, Cd80, Cdkal1, Cenpk, Chst3, Cideb, Clptm1l, Cnr2, Crabp2, Cst11,
Cyth2, Dapl1, Dcdc5, Dcst1, Det1, Dlgap3, Dnaja1, Dnajb7, Dnajc5b, Dpt, Dpysl4, Dsg2, Dtd1, Dusp2, Edem1, Eif4ebp3, Elf4, Engase, Ephb4, Eppin, Ermp1, Esyt1, Etfrf1, Exog, Fam124b,
Fam170a, Fam170b, Fbxl13, Fbxo17, Fbxw8, Fcgbp, Fgf13, Fgf20, Fggy, Fkbp7, Fmn1, Folr2, Frs3, Galnt12, Gba1, Gbe1, Gemin5, Gfer, Ggct, Gimap8, Gjd2, Gpha2, Gphb5, Gpr183, Gprin2,
Gpx7, Grem2, Gtf3a, Gtf3c5, H1f8, H3c8, Hars2, Hax1, Heatr5a, Hectd3, Hilpda, Hmx1, Hpx, Hs1bp3, Hspb1, Iho1, Il10ra, Il12rb1, Il6ra, Irf7, Irgm1, Itga11, Itgae, Jkamp, Kcne3,
Kcng1, Kcnj12, Kcnj14, Kcnk9, Kcp, Kera, KIAA0391, Kiss1, Kit, Klhl15, Klhl25, Lgals1, Lgr5, Lilrb4a, Lipm, LOC100129924, Lrrc34, Lrrc8a, Lrriq4, Ly6g6d, Mapk12, Marco, Mast4, Mc3r, Mc4r,
Med8, Mmp27, Mr1, Mrpl33, Mrpl46, Msgn1, Msh6, Msto1, Mtap, Mtr, Myh7, Myl12b, Myom3, Ndufaf1, Ndufaf2, Nhs, Nkain3, Nlrp9b, Nod2, Nodal, Nox1, Nr2e3, Nrbp1, Nsun6, Nudt22,
Nus1, Olig3, Or10v1, Or13a1, Or2c1, Or4b1, Or51d1, Or52l1, Palb2, Parvb, Patl2, Pcnx3, Pcsk4, Pcyt1b, Pdcl2, Pdlim2, Pdss2, Pex11b, Pkd1l2, Plac8, Plxna3, Pm20d2, Pmel, Pnp, Polr2b,
Pou2f3, Pou4f1, Pou4f3, Ppil1, Ppil4, Ppip5k2, Ppp1r42, Prodh2, Prss35, Prss42, Pspn, Ptafr, Ptpn18, Ptprt, Pts, Purg, Pxk, Rab11fip5, Rap2c, Rasgrp3, Rbbp5, Rcl1, Reg3g, Rem1, Rgn,
Rims4, Ripor3, Rnf222, Rtl5, Runx1, S100a10, Sack1e, Samd11, Saxo1, Selenov, Sgsm3, She, Slc12a4, Slc23a3, Slc34a1, Slc35h1, Nat2, SLCO6A1, Snx22, Snx6, Spata7, Spint4, Spmap2l, Spn, Spo11,
Sprr1a, St8sia4, Stac, Stk32a, Stx17, Sycp3, Taok2, Tas2r138, TAS2R4, Tbx21, Tcfl5, Tekt4, Tex28, Tgif1, Thtpa, Tigd4, Tmc3, Tmc4, Tmco1, Tmem160, Tmem169, Tmem204, Tph2, Traf4, Traf7,
Trpm1, Trpv1, Tshb, Tshz2, Tssc4, Tssk2, Ttbk2, Ttc34, Tubb1, Ube3c, Usp50, Utp3, Vps13c, Vrtn, Vsx2, Wbp2nl, Wdr70, Wdr72, Xpnpep2, Yars1, Zbtb6, Zfp341, Zfp786, ZNF267, ZNF408,
Zp2

Down-regulated or lower (300):
Abhd13, Acot1, Acot2, Actr8, Aebp2, Agbl4, Agbl5, Agxt, Ahsa1, Aida, Amotl2, Amz2, Ankrd27, Apoh, Arhgdib, Armc9, Asrgl1, Atad3a, Atcay, Atf7ip, Azi2, B2m, Banp, Baz1b, Bbs9,
Bcap29, Bcl2l14, Bclaf1, Bicdl2, Blk, C11ORF30, C11ORF68, C17ORF53, C19ORF70, C21ORF2, C4ORF29, C9ORF78, Calr, Capg, Cavin3, Cbfa2t3, Ccdc73, Ccdc7a, Ccdc9, Ccdc91, Ccnl2, Cdk7, Cdnf, Cdx1, Ceacam1,
CES3, Chd1l, Chd3, Chl1, Cirbp, Clec10a, Copb1, Cpa2, Cpox, Cry1, Cspg4, Ctps2, Ctsa, Cyb561, Dchs1, Dctn5, Ddx39b, Deaf1, Dek, Derl1, Dgat2, Dgkk, Ehhadh, Eif2ak1, Eif2b5,
Elk4, Ell, Emilin1, Eng, Ereg, Errfi1, Etv4, Eya3, Fam133b, Fam161b, Fam20a, Fam32a, Fam81a, Fbxl20, Fbxo21, Fbxo4, Fkbp1a, Fkbp4, Flcn, Flot1, Fmo2, Fmod, Foxi3, FUT10, Gapvd1,
Gatd1, Gde1, Gga1, Gja1, Glyctk, Gpr151, Gpr156, Gpr17, Grik2, Gsg1, Gsk3b, Gtpbp6, Hacl1, Hmg20a, Hnrnpu, Hprt1, Hsd17b4, Hsf5, Hvcn1, Iffo2, Ifrd1, Ifrd2, Igfbpl1, Irf2bp1, Itga4,
Itgam, Kcnk4, Kctd11, Kdm3a, KIAA1024L, Kif15, Klhdc4, Ky, Lancl1, Lcn2, Lcn8, Ldlrad3, Lilra5, Litaf, Lrrc61, Ltb4r1, Mad2l1bp, Mad2l2, Malt1, Mark3, Mat2a, Matr3, Mboat2, Mccc2, Mettl25b,
Mkrn2, Mprip, Mpv17l2, Mri1, Msx2, Mtmr4, Muc6, Naa35, Narf, Ncald, Ncf2, Ndufa12, Neu3, Nono, Npepps, Nr0b1, Ntn1, Nup107, Nup214, Oaf, Olfml3, Or14j1, Osbp2, Osbpl10, Osbpl2,
Ovgp1, Oxnad1, P2rx1, P3h4, Pank3, Parp8, Pax1, Pdzd11, Pdzd2, Pdzd4, Pes1, Pf4, Phf1, Pik3r2, Plec, Plekhb1, Plod2, Pogk, Pola2, Ppp1r18, Prdm16, Prkg1, Prokr1, Prr11, Prss58,
Psmd14, Ptk2, Ptprz1, Rabif, Rad21, Rad23b, Rbm8a, Rbp3, Rcn3, Rdh16, Rexo1, Rgs13, Rhbdd1, Rictor, Ripk4, Rnasek, Rnf135, Rnf141, Rnf180, Rnf5, Rps6kb2, Rrp7a, Rrs1, Rsph4a, Sack1a,
Sbf1, Scyl3, Sec22a, Sema3f, Serpinf2, Sesn2, Sfrp5, Sirt7, Six2, Slc17a9, Slc25a23, Slc25a45, Slc27a1, Slc28a1, Slc30a2, Slc37a3, Slc39a4, Slc6a1, Smad6, Smpdl3b, Smtnl1, Sobp, Spag7, Spon1, Ssh3,
St6gal1, Stk16, Stt3b, Syne1, Sys1, Taf4, Taf6l, Tbc1d10a, Tecpr1, Tgm1, Thbs1, Tia1, Tmbim6, Tmc8, Tmem150a, Tmem222, Tmem234, Tmie, Tnpo1, Tpk1, Trappc9, Tril, Trim6, Trim60, Trit1,
Trp53i11, Tusc3, U2af2, Uaca, Ubl7, Ubp1, Ubr7, Unc13b, Usp30, Vasp, Vopp1, Wbp11, Whamm, Whr1, Wipi1, Wnt3a, Xrcc2, Yipf5, Zbtb5, Zbtb8a, Zc3h12d, Zfp445, Zgpat, Zmynd10, Zmynd11

Gene set: r8 part of basomedial reticular formation
